Organism: Homo sapiens
Source: Enrichr library COVID-19 Related Gene Sets 2021
Set type: gene sets from coronavirus studies: infection signatures, host interactors and screen hits
Resource: https://maayanlab.cloud/covid19/

Genes (167):
ABI3BP, ABLIM1, ACE2, ACO1, ACTN4, ADAT1, AGT, AHNAK2, AK4, AKR1B10, ALDH8A1, ALYREF, ANKRA2, ANKRD36B, ANP32A, ANP32B, ANXA13, AP1S1, ARL6IP5, ARPC1B, ASPM, BBX, BCAS3, BFAR, BNIP3L,
CAMLG, CCDC47, CDCA7L, CEACAM6, CEACAM7, CISD1, CLDN2, CLGN, CLRN3, CNNM3, COPG1, CRIP2, CRYZ, CSTB, CTSB, CTSZ, CXXC5, CYP4F3, CYS1, DNAJC22, DNAJC3, DUSP4, ERGIC1, ERICH5, ETFB,
F5, FAHD1, FAM13B, FOXQ1, GLUD1, GMCL1, GPAM, GPNMB, HHAT, HINT3, HOOK1, HSD17B11, HSD17B2, HSPA5, HYOU1, IDH2, IFI6, ITGB5, KCTD12, KIF3A, KLHDC2, LARP1, LENG9, LETMD1, LGALS1,
LGALS4, LONRF2, LPGAT1, LRRC19, LTA4H, LTN1, LYZ, MAB21L3, MAGED1, MARVELD2, MGLL, MIMS2, MLEC, MLPH, MMP1, MOGAT1, MPHOSPH10, MXI1, MYH10, NDRG1, NDUFS1, NEB, NEFL, NHS, NICN1,
NOSTRIN, NPY1R, NT5DC1, ONECUT2, PAPSS1, PAPSS2, PCYOX1, PDPK1, PJA2, PLAT, PMM1, PPL, PPP3R1, PRDX5, PRPS2, PRRC1, PRSS1, PRSS2, PRSS3, PSD3, RALBP1, RASA4, RBL2, RBM3, RNASE4,
RNF145, ROBO1, RRAGD, SCRN1, SEC31A, SECISBP2L, SEPHS2, SERINC3, SERINC5, SH3RF1, SLC16A7, SLC25A36, SLC2A10, SLC39A10, SLC67A1, SLC7A11, SLX4IP, SMAD5, SNX12, SPRR1B, STT3A, SUMF1, TFDP2, TFF2, TH,
TLCD2, TMA7, TMC5, TNRC6B, TRAK2, TRIM59, TST, TTC3, TUBA1A, TXN, UBAP2, UBE2S, UHMK1, VAT1, YWHAB, ZNF581, ZNF713

Gene set: SARS-CoV perturbation; 189 Down Genes from GEN3VA; Human bronchial epithelial 2B4 cells; Accession: GSE17400 Platform: GPL570; Entry 5
Study: GSE17400
